# TG(22:4(7Z,10Z,13Z,16Z)/22:5(4Z,7Z,10Z,13Z,16Z)/20:5(5Z,8Z,11Z,14Z,17Z))

Organism: Homo sapiens
Source: Harmonizome dataset HMDB Metabolites of Enzymes
Set type: metabolite
Association: protein-metabolite associations by manual literature curation
Measurement: association by literature curation

Genes (34):
- APOA1 (apolipoprotein A1)
- APOA4 (apolipoprotein A4)
- APOA5 (apolipoprotein A5)
- APOB (apolipoprotein B)
- APOC3 (apolipoprotein C3)
- APOE (apolipoprotein E)
- CD36 (CD36 molecule (CD36 blood group))
- CEL (carboxyl ester lipase)
- CES1 (carboxylesterase 1)
- CETP (cholesteryl ester transfer protein)
- CPT1A (carnitine palmitoyltransferase 1A)
- CPT1B (carnitine palmitoyltransferase 1B)
- CPT2 (carnitine palmitoyltransferase 2)
- DGAT1 (diacylglycerol O-acyltransferase 1)
- DGAT2 (diacylglycerol O-acyltransferase 2)
- LIPA (lipase A, lysosomal acid type)
- LIPC (lipase C, hepatic type)
- LIPE (lipase E, hormone sensitive type)
- LIPF (lipase F, gastric type)
- LIPG (lipase G, endothelial type)
- LPL (lipoprotein lipase)
- MGLL (monoglyceride lipase)
- MOGAT1 (monoacylglycerol O-acyltransferase 1)
- MOGAT2 (monoacylglycerol O-acyltransferase 2)
- MOGAT3 (monoacylglycerol O-acyltransferase 3)
- MTTP (microsomal triglyceride transfer protein)
- P4HB (prolyl 4-hydroxylase subunit beta)
- PLB1 (phospholipase B1)
- PNLIP (pancreatic lipase)
- PNLIPRP1 (pancreatic lipase related protein 1)
- PNLIPRP2 (pancreatic lipase related protein 2 (gene/pseudogene))
- PNPLA3 (patatin like domain 3, 1-acylglycerol-3-phosphate O-acyltransferase)
- PNPLA4 (patatin like domain 4, phospholipase and triacylglycerol lipase)
- SLC27A1 (solute carrier family 27 member 1)

Link: http://www.hmdb.ca/metabolites/HMDB54843
